Organism: Candida dubliniensis CD36
Source: Gene Ontology annotations
Aspect: biological process
Evidence codes: IEA electronic annotation

Genes annotated directly (1):
- PPE1 (carboxylesterase-mitochondrial 37S ribosomal protein YmS2): acts upstream of or within, IEA

GO term: protein demethylation
The removal of a methyl group, from a protein amino acid. A methyl group is derived from methane by the removal of a hydrogen atom.
Identifier: GO:0006482
Synonyms: protein amino acid demethylation
Parent terms: is a protein dealkylation; is a demethylation
